Relations of Homo sapiens ST13P5 in curated interaction databases, through Pathway Commons

ST13P5 interacts with METTL14 (BioGRID) [PMID 36597993]; NBR1 (BioGRID) [PMID 33545068]; RICTOR (BioGRID) [PMID 35973513]; RNF43 (BioGRID) [PMID 35676246]; SQSTM1 (BioGRID) [PMID 33545068]; TRIM67 (BioGRID) [PMID 36215168].